Compound: 4-Aminobiphenyl
Species: Homo sapiens
Database: DSigDB
Evidence: PubChem bioassay activity

Targets (3):
- AHR (aryl hydrocarbon receptor): AhR Potency (uM) 31.481 uM
- CYP3A4 (cytochrome P450 family 3 subfamily A member 4): Potency 12.5893 uM
- ESR1 (estrogen receptor 1): Potency 0.025 uM
